GET complex
Sus scrofa, Gene Ontology annotations

An endoplasmic reticulum protein-containing complex that is conserved in eukaryotics and that mediates the insertion of tail-anchored proteins into the ER membrane. In yeast, includes Get1p, Get2p and Get3p proteins.

Identifier: GO:0043529
Parent terms: is a endoplasmic reticulum protein-containing complex
Aspect: cellular component
Evidence codes: IBA biological aspect of ancestor; IEA electronic annotation

Genes annotated directly (3):
- CAMLG (calcium modulating ligand): part of, IBA; IEA
- GET3 (guided entry of tail-anchored proteins factor 3, ATPase): part of, IEA
- GET1 (guided entry of tail-anchored proteins factor 1): part of, IBA; IEA
